# EIF3I

Organism: Homo sapiens
Source: miEAA, NPInter precursor

microRNAs (6):
- hsa-mir-1303
- hsa-mir-191
- hsa-mir-222
- hsa-mir-24-1
- hsa-mir-32
- hsa-mir-320a
